# Porphyria cutanea tarda

Organism: Homo sapiens
Source: Enrichr library Jensen DISEASES
Set type: genes associated with a disease
Resource: http://diseases.jensenlab.org/

Genes (10):
ALAD, CYP2B6, TF, HFE, HPX, PCBD1, CYP1A2, HMBS, UROS, UROD
